RBM44 (Homo sapiens): relations recorded in curated interaction databases

RBM44 interacts with NPM1 (IntAct/BioGRID) [PMID 30021884]; RARA (BioGRID) [PMID 30021884].